abolished meiotic recombination
Schizosaccharomyces pombe, PomBase single-locus phenotype annotations

A cellular process phenotype in which reciprocal meiotic recombination does not occur.

Identifier: FYPO:0000484
Synonyms: absent meiotic recombination; meiotic recombination abolished
Parent terms: is a abnormal meiotic recombination

Genes whose perturbation gives this phenotype (3):
- rec6 (meiotic recombination protein Rec6): rec6-103 (unknown, Not assayed or wild type, cell growth assay) PMID:8299939
- rec7 (meiotic recombination protein Rec7): rec7-102 (unknown, Not assayed or wild type, cell growth assay) PMID:8299939; rec7-102 (unknown, Not assayed or wild type, cell growth assay) PMID:1339382
- rec8 (meiotic cohesin complex kleisin subunit Rec8): rec8-110 (unknown, Not assayed or wild type, cell growth assay) PMID:8299939; rec8-110 (unknown, Not assayed or wild type, cell growth assay) PMID:1339382
